Relations of Homo sapiens HSPA12B in MSigDB transcription factor motif sets, through Pathway Commons

HSPA12B has its expression controlled by LEF1; PAX4.